Gene set: MP_ABNORMAL_MOTOR_NEURON_MORPHOLOGY
Species: Mus musculus
Database: MSigDB 2026.2.Mm, Mammalian Phenotype Ontology
Description: any structural anomaly of cells that innervate an effector (muscle or glandular) tissue and are responsible for transmission of motor impulses
Exact source: MP:0000937

Members (153):
Afg3l2, Alcam, Als2, Anxa11, Apaf1, Ar, Atcay, Atp8a2, Bax, Bcl2, Bhlhe22, Cacna2d2, Cacnb4, Cacng2, Cdk5, Cfap276, Chat, Chchd10, Chn1, Chrna1, Chrng, Clcf1, Clip3, Cln8, Clp1,
Cntf, Cntfr, Col13a1, Col25a1, Cp, Cpeb4, Crlf1, Ctf1, Ctsf, Dctn1, Dll1, Dnajc11, Dync1h1, Ecel1, Eef1a2, Efnb3, Egr2, Egr3, Epg5, Epha4, Erbb2, Erbb3, Erbb4, Etv4, Fbxo45,
Fig4, Fus, Fuz, Gan, Gas7, Gbx1, Gbx2, Gdap1, Gdf15, Gdnf, Gdpd5, Gfra1, Gigyf2, Gli2, Gphn, Hhat, Hoxc10, Hspd1, Htra2, Ift122, Igf1, Ighmbp2, Intu, Isl1, Isl2,
Islr2, Kidins220, Kif21a, Kif5a, Kif5c, Kiss1r, Lbx1, Lepr, Lif, Lifr, Lmnb1, Lmx1b, Lrp4, Lrp8, Ltn1, Maoa, Mapt, Mbd4, Mdga2, Met, Mnx1, Musk, Mycbp2, Nefh, Nefm,
Neurog2, Ngfr, Nkx2-2, Nkx2-9, Nkx6-1, Nmnat2, Nos1, Nrg1, Ntf3, Ntrk2, Olig2, Pak4, Pcdha9, Phox2a, Phox2b, Reep1, Ret, Rfx4, Rhot1, Rnd3, Rnf220, Sacs, Scyl1, Sema3e, Setx,
Shc1, Shh, Slc18a3, Slc5a7, Smn1, Sod1, Sort1, Sox10, Sox2, Spg11, Srrm4, Stac3, Stmn2, Tardbp, Tbce, Tmem106b, Top2b, Trpv4, Uchl1, Unc5a, Unc5c, Vcp, Vegfa, Vit, Vps54,
Zc4h2, Zfp106, Zfyve26
